Organism: Homo sapiens
Source: Enrichr library Jensen COMPARTMENTS
Set type: proteins located in a subcellular compartment
Resource: http://compartments.jensenlab.org/

Genes (76):
- LMOD1 (leiomodin 1)
- RPS2 (ribosomal protein S2)
- NFYA (nuclear transcription factor Y subunit alpha)
- EFS (embryonal Fyn-associated substrate)
- PSEN1 (presenilin 1)
- TGM2 (transglutaminase 2)
- FAAH (fatty acid amide hydrolase)
- CYP24A1 (cytochrome P450 family 24 subfamily A member 1)
- NFYC (nuclear transcription factor Y subunit gamma)
- CTDP1 (CTD phosphatase 1)
- WDTC1 (WD and tetratricopeptide repeats 1)
- TRARG1 (trafficking regulator of GLUT4 (SLC2A4) 1 (gene/pseudogene))
- WDFY2 (WD repeat and FYVE domain containing 2)
- MT-CYB (mitochondrially encoded cytochrome b)
- VPS72 (vacuolar protein sorting 72 homolog)
- OVGP1 (oviductal glycoprotein 1)
- IL2RG (interleukin 2 receptor subunit gamma)
- VCP (valosin containing protein)
- NINL (ninein like)
- COL2A1 (collagen type II alpha 1 chain)
- MT-TV (mitochondrially encoded tRNA valine)
- CA1 (carbonic anhydrase 1)
- TYRP1 (tyrosinase related protein 1)
- SLC27A1 (solute carrier family 27 member 1)
- ATPAF1 (ATP synthase mitochondrial F1 complex assembly factor 1)
- TGM3 (transglutaminase 3)
- CPLX1 (complexin 1)
- BMPR2 (bone morphogenetic protein receptor type 2)
- NFYB (nuclear transcription factor Y subunit beta)
- HOXC6 (homeobox C6)
- SCN4A (sodium voltage-gated channel alpha subunit 4)
- CACNB3 (calcium voltage-gated channel auxiliary subunit beta 3)
- ETHE1 (ETHE1 persulfide dioxygenase)
- DRAP1 (DR1 associated protein 1)
- MICU1 (mitochondrial calcium uptake 1)
- CDIPT (CDP-diacylglycerol--inositol 3-phosphatidyltransferase)
- CYP26A1 (cytochrome P450 family 26 subfamily A member 1)
- UQCRFS1 (ubiquinol-cytochrome c reductase, Rieske iron-sulfur polypeptide 1)
- SPX (spexin hormone)
- PRDM10 (PR/SET domain 10)
- ATP5PF (ATP synthase peripheral stalk subunit F6)
- SKIC2 (SKI2 subunit of superkiller complex)
- TGM1 (transglutaminase 1)
- YME1L1 (YME1 like 1 ATPase)
- CACNB4 (calcium voltage-gated channel auxiliary subunit beta 4)
- ATP5IF1 (ATP synthase inhibitory factor subunit 1)
- DECR1 (2,4-dienoyl-CoA reductase 1)
- PGAP3 (post-GPI attachment to proteins phospholipase 3)
- ARPP21 (cAMP regulated phosphoprotein 21)
- RNH1 (ribonuclease/angiogenin inhibitor 1)
- SLC45A2 (solute carrier family 45 member 2)
- CDSN (corneodesmosin)
- PMS1 (PMS1 homolog 1, mismatch repair system component)
- CAVIN2 (caveolae associated protein 2)
- PDCL3 (phosducin like 3)
- MT-TM (mitochondrially encoded tRNA methionine)
- YJU2B (YJU2 splicing factor homolog B)
- ADAMTS2 (ADAM metallopeptidase with thrombospondin type 1 motif 2)
- SRI (sorcin)
- GPR152 (G protein-coupled receptor 152)
- KRT23 (keratin 23)
- AKR1C3 (aldo-keto reductase family 1 member C3)
- TXK (TXK tyrosine kinase)
- ME3 (malic enzyme 3)
- TRIT1 (tRNA isopentenyltransferase 1)
- CARS1 (cysteinyl-tRNA synthetase 1)
- ATP5F1E (ATP synthase F1 subunit epsilon)
- ACKR5 (atypical chemokine receptor 5)
- MGAM (maltase-glucoamylase)
- CHRDL2 (chordin like 2)
- TGM4 (transglutaminase 4)
- CGA (glycoprotein hormones, alpha polypeptide)
- RPS18 (ribosomal protein S18)
- LHB (luteinizing hormone subunit beta)
- BFSP2 (beaded filament structural protein 2)
- NAB1 (NGFI-A binding protein 1)

Gene set: Chloroplast thylakoid membrane protein complex
